Organism: Homo sapiens
Source: miEAA, miRPathDB GO Biological process mature

microRNAs (22):
- hsa-miR-96-5p
- hsa-miR-615-3p
- hsa-miR-1233-5p
- hsa-miR-93-5p
- hsa-miR-106b-3p
- hsa-miR-125b-5p
- hsa-miR-34a-5p
- hsa-miR-199a-3p
- hsa-let-7b-5p
- hsa-miR-23a-3p
- hsa-miR-22-3p
- hsa-miR-125a-5p
- hsa-miR-324-5p
- hsa-miR-27a-3p
- hsa-miR-423-3p
- hsa-miR-200a-3p
- hsa-miR-518c-3p
- hsa-miR-34a-3p
- hsa-miR-5681b
- hsa-miR-3177-3p
- hsa-miR-141-3p
- hsa-miR-18a-3p

microRNA set: ATP generation from ADP
